Gene list: CATSPER3
Species: Homo sapiens
Database: Harmonizome dataset Pathway Commons Protein-Protein Interactions
Description: cation channel, sperm associated 3.  (NCBI Entrez Gene Database, 347732)
Link: http://www.ncbi.nlm.nih.gov/gene/347732
Set type: interacting protein
Association: protein-protein associations from low-throughput or high-throughput protein-protein interaction data
Measurement: association by data aggregation

Genes (98):
TNNI2, SLC17A7, TNNT3, MYL2, TPM3, MYL9, TNNC2, AKAP9, NFATC1, PPFIA3, MYBPC2, VCL, DES, PPFIA1, PYGM, MYL6B, GRIN2D, ACTN3, CAMK2A, GRIN1, MYH6, TTN, STX1A, TPM1, ACTN2,
ACTG2, NEFL, SYT5, CALD1, PLA2G4A, PPFIA2, CAMK2B, RASGRP2, GRIN2B, LMOD1, CNGA1, ITGA1, MYL1, RASGRP4, ACTA2, PYGB, PRKCA, SORBS3, RIMS1, CPLX1, MYL6, TPM4, CNGB1, PPP3CA, MYL12B,
PPP3CB, MYH3, TMOD1, PRKCD, SYT1, TCAP, MYH11, CALM1, NEB, CAMK2G, RASGRF2, NFATC3, MYH8, PRKCZ, UNC13B, VIM, PPP3R1, TNNI1, DMD, RHO, PPFIA4, TLN1, RAB3A, DLG4, PXN,
TNNT2, TPM2, TNNI3, SORBS1, NFATC2, CAMK2D, TNNC1, TSPOAP1, RASGRP1, STXBP1, MYBPC3, MYBPC1, PYGL, RASGRF1, TNNT1, VAMP2, MYL4, SNAP25, GRIN2A, ITGB5, MYL3, PRKCB, GRIN2C
